Disease: mucopolysaccharidosis III
Species: Danio rerio
Database: Alliance of Genome Resources disease annotations
Description: A mucopolysaccharidosis characterized by a deficiency of the lysosomal enzyme resulting in incomplete breakdown of the heparan sulfate sugar chain.
Identifier: DOID:12801
Synonyms: acetyl CoA:alpha glucosaminide N-acetyltransferase deficiency; heparan sulfate sulfatase deficiency; Mucopolysaccharidosis 3; mucopolysaccharidosis, MPS-III; N-acetyl-alpha-D-glucosaminidase deficiencies; N Acetyl alpha D Glucosaminidase Deficiency
Parent terms: is a mucopolysaccharidosis
Child terms with annotated genes: mucopolysaccharidosis type IIIC (2); mucopolysaccharidosis type IIIB (1); mucopolysaccharidosis type IIIA (1); mucopolysaccharidosis type IIID (2)
Evidence codes: IEA electronic annotation

Associated genes (5):
- coasy (Coenzyme A synthase): implicated via orthology, IEA based on COASY (Hsa)
- naglu (N-acetylglucosaminidase, alpha): implicated via orthology, IEA based on NAGLU (Hsa), Naglu (Mmu) | marker via orthology, IEA based on NAGLU (Hsa)
- sgsh (N-sulfoglucosamine sulfohydrolase (sulfamidase)): implicated via orthology, IEA based on SGSH (Hsa), Sgsh (Mmu)
- gnsb (glucosamine (N-acetyl)-6-sulfatase (Sanfilippo disease IIID), b): implicated via orthology, IEA based on GNS (Hsa)
- gnsa (glucosamine (N-acetyl)-6-sulfatase a): implicated via orthology, IEA based on GNS (Hsa), Gns (Mmu)

Further genes annotated to more specific terms (2):
- hgsnat (heparan-alpha-glucosaminide N-acetyltransferase)
- si:dkey-192p21.6 (si:dkey-192p21.6)
